# galactosialidosis

Organism: Rattus norvegicus
Source: Rat Genome Database disease ontology annotations
Evidence codes: ISO sequence orthology

A lysosomal storage disease that is characterized by combined deficiency of beta-galactosidase and neuraminidase that has material basis in homozygous or compound heterozygous mutation in the CTSA gene on chromosome 20q13.

Genes annotated directly (1):
- Ctsa (cathepsin A): ISO from CTD; ISO from OMIM; ISO from ClinVar PMID:10571006

Identifier: DOID:0080540
Synonyms: cathepsin A deficiency; COMBINED DEFICIENCY OF SIALIDASE AND BETA GALACTOSIDASE; deficiency of cathepsin A; Goldberg syndrome; GSL; Lysosomal Protective Protein Deficiency
Parent terms: is a lysosomal storage disease
